Organism: Homo sapiens
Source: Gene Ontology annotations
Aspect: biological process
Evidence codes: IDA direct assay

Genes annotated directly (2):
- F11R (F11 receptor): involved in, IDA PMID:11812992
- ITGAL (integrin subunit alpha L): involved in, IDA PMID:11812992

GO term: memory T cell extravasation
The migration of a memory T cell from the blood vessels into the surrounding tissue. A memory T cell is a distinctly differentiated long-lived T cell that has the phenotype CD45RO-positive and CD127-positive.
Identifier: GO:0035683
Synonyms: memory T-cell extravasation
Parent terms: is a T cell extravasation
